# cellular detoxification of cadmium ion

Organism: Drosophila melanogaster
Source: Gene Ontology annotations
Aspect: biological process
Evidence codes: IGI genetic interaction

Any process that reduces or removes the toxicity of cadmium cations in a cell. These include transport of cadmium cations away from sensitive areas and to compartments or complexes whose purpose is sequestration.

Genes annotated directly (1):
- Hmt-1 (Heavy metal tolerance factor 1): involved in, IGI with PomBase:SPCC737.09c PMID:19001374

Identifier: GO:0098849
Parent terms: is a detoxification of cadmium ion; is a cellular detoxification of metal ion; part of cellular response to cadmium ion
